KNTC1 (Homo sapiens): relations recorded in curated interaction databases

KNTC1 interacts with ACTR5 (IntAct/BioGRID) [PMID 26496610]; BIRC3 (BioGRID) [PMID 30948266]; BSG (IntAct/BioGRID) [PMID 26186194, 28514442, 33961781]; BTNL9 (BioGRID) [PMID 33961781]; C3orf18 (BioGRID) [PMID 33961781]; CA14 (BioGRID) [PMID 26186194]; CD80 (BioGRID) [PMID 33961781]; CHRM4 (IntAct/BioGRID) [PMID 28514442, 33961781]; CMTM8 (BioGRID) [PMID 33961781]; COMTD1 (BioGRID) [PMID 33961781]; CRYBB3 (BioGRID) [PMID 33961781]; CUL3 (BioGRID) [PMID 35563538]; CUL4A (BioGRID) [PMID 30945288]; CXCR4 (BioGRID) [PMID 33961781]; CYB5B (BioGRID) [PMID 33961781]; DHFR (BioGRID) [PMID 33961781]; EDNRB (IntAct/BioGRID) [PMID 28514442, 33961781]; EEF1AKMT3 (BioGRID) [PMID 33961781]; EFNA4 (BioGRID) [PMID 33961781]; EFNB1 (BioGRID) [PMID 33961781]; EPHA1 (IntAct/BioGRID) [PMID 28514442, 33961781]; FAM234A (BioGRID) [PMID 33961781]; FAXC (BioGRID) [PMID 33961781]; FLT3 (IntAct/BioGRID) [PMID 35384245]; FPR1 (BioGRID) [PMID 33961781].
KNTC1 interacts with GCGR (BioGRID) [PMID 33961781]; GPR17 (BioGRID) [PMID 33961781]; GPR182 (BioGRID) [PMID 33961781]; GPR45 (BioGRID) [PMID 33961781]; GYPA (BioGRID) [PMID 33961781]; H2AP (BioGRID) [PMID 33961781]; HTR2C (IntAct/BioGRID) [PMID 28514442, 33961781]; IFTAP (IntAct) [PMID 35016035]; IL13RA2 (IntAct/BioGRID) [PMID 28514442, 33961781]; INSR (IntAct/BioGRID) [PMID 35384245]; KRT18 (BioGRID) [PMID 34079125]; LAMP3 (IntAct/BioGRID) [PMID 28514442, 33961781]; LPAR6 (BioGRID) [PMID 26186194]; LRRC25 (BioGRID) [PMID 33961781]; LRRC27 (BioGRID) [PMID 33961781]; LRRC31 (BioGRID) [PMID 33005030]; LRRK2 (IntAct) [PMID 31046837]; MLNR (BioGRID) [PMID 33961781]; NBAS (DIP) [PMID 20462495]; NIPSNAP1 (IntAct/BioGRID) [PMID 26496610]; NPTN (BioGRID) [PMID 33961781]; NTRK1 (BioGRID) [PMID 25921289]; OBI1 (BioGRID) [PMID 29395067]; OCIAD1 (BioGRID) [PMID 33961781]; OPALIN (BioGRID) [PMID 33961781].
KNTC1 interacts with OPRL1 (BioGRID) [PMID 33961781]; P2RY6 (IntAct/BioGRID) [PMID 30833792]; PACC1 (IntAct/BioGRID) [PMID 28514442, 33961781]; PFN1 (BioGRID) [PMID 34079125]; PIAS4 (BioGRID) [PMID 20696768]; PLEKHA4 (BioGRID) [PMID 31091453]; PPP6R1 (IntAct/BioGRID) [PMID 24255178]; PTH2R (BioGRID) [PMID 33961781]; PXN (BioGRID) [PMID 34079125]; RFXANK (BioGRID) [PMID 33961781]; RINT1 (DIP/HPRD) [PMID 15824131, 20462495]; RP2 (BioGRID) [PMID 26186194]; SCN2B (IntAct/BioGRID) [PMID 26186194, 28514442, 33961781]; SIGLECL1 (IntAct/BioGRID) [PMID 28514442, 33961781]; SLC15A1 (IntAct/BioGRID) [PMID 28514442, 33961781]; SLC18A2 (BioGRID) [PMID 33961781]; SLC22A4 (BioGRID) [PMID 33961781]; SLC2A9 (BioGRID) [PMID 33961781]; SPRING1 (IntAct/BioGRID) [PMID 28514442, 33961781]; TJP2 (BioGRID) [PMID 34079125]; TMEM108 (IntAct/BioGRID) [PMID 28514442, 33961781]; TMEM171 (IntAct/BioGRID) [PMID 26186194, 28514442, 33961781]; TMEM9 (BioGRID) [PMID 33961781]; TP53 (BioGRID) [PMID 32807901]; TRIM67 (BioGRID) [PMID 36215168].
KNTC1 interacts with UBXN6 (BioGRID) [PMID 33961781]; USP10 (BioGRID) [PMID 29395067]; VARS1 (BioGRID) [PMID 22863883]; VCP (BioGRID) [PMID 29540532]; VHL (IntAct/BioGRID) [PMID 17353931]; VIRMA (BioGRID) [PMID 29507755]; ZNF252P-AS1 (BioGRID) [PMID 33961781]; ZRANB1 (BioGRID) [PMID 35944360]; ZW10 (IntAct/DIP/BioGRID/HPRD) [PMID 11146660, 15824131, 20462495, 20696768, 22939629, 26344197 and 1 more]; ZWILCH (IntAct/DIP/BioGRID/HPRD) [PMID 12686595, 15824131, 20462495, 35831314].
KNTC1 is in a complex with ZW10 (IntAct/CORUM) [PMID 14681455, 15824131, 25849506, 28320825]; ZWILCH (IntAct/CORUM) [PMID 14681455, 15824131, 25849506, 28320825].